Organism: Homo sapiens
Source: Enrichr library Rummagene transcription factors
Set type: gene sets mined from supplementary tables of open-access papers
Resource: https://rummagene.com/

Genes (130):
ABHD14B ACVRL1 ADAM15 AOC1 ASGR1 BCAN BST2 CADM3 CCL27 CD200 CD200R1 CD200R1L CD300C CD300LF CD302 CD33 CD38 CDH15 CDH17 CDH3 CDH6 CEACAM1 CEACAM5 CEACAM6 CEACAM7
CLEC10A CLEC1B CNTN5 CPA2 CPM CRIP2 CRTAM CTSC CTSS DKK4 DPEP1 DPEP2 DRAXIN DSG3 EPHB6 FCRL2 FGFR2 FHIT FKBP5 FLRT2 FUT8 GDNF GFRA1 GGT5 GPC5
GPNMB GSTP1 IFI30 IFNL1 IFNL2 IFNL3 IMPA1 ISLR2 KIR2DL1 KIR2DL2 KIR2DL3 KIR2DL4 KIR2DL5A KIR2DL5B KIR2DP1 KIR2DS1 KIR2DS2 KIR2DS3 KIR2DS4 KIR2DS5 KIR3DL1 KIR3DL2 KIR3DL3 KIR3DP1 KIR3DS1
KIRREL2 KLB KYNU LAIR1 LAIR2 LAYN LEPR LXN MAD1L1 MATN3 MDGA1 MSR1 NAAA NCAN NMNAT1 NTRK3 PLA2G10 PRTG PSG1 PSG3 PSG4 PSG6 PSG7 PSG8 PSG9
PTS PVR RBKS RGMA RGMB ROBO2 RSPO1 SCARA5 SCARB2 SCARF2 SCGB1A1 SFRP1 SIGLEC1 SIGLEC24P SIGLEC6 SIGLECL1 SMOC1 SMOC2 SMPD1 SNCG SPOCK1 TMPRSS5 TNFRSF12A TNFRSF13C TNFRSF21
TNR TPPP3 UNC5C VWC2 WWP2

Gene list: PMC9949195-media-2.xlsx-4 LD-pruned SNPs In MR-Supplementary Table 4 List Of The LD-pruned R2 001 Genome-Wide Significant Variants Of Each cis-pQTL NR3C2
Study: PMC9949195
